triglyceride transport (GO:0034197)
Rattus norvegicus, miEAA, GO Annotations indirect mature

microRNAs (1):
rno-miR-30a-5p
